Set: PMC6078963-41467 2018 5311 MOESM5 ESM.xlsx-48hKD DOWN Vs ATAC-mgi Database Human Gene
Species: Homo sapiens
Database: Enrichr library Rummagene signatures
Study: PMC6078963
Set type: gene sets mined from supplementary tables of open-access papers
Resource: https://rummagene.com/

Labelled down (499):
ABCA1, ABCA5, ABHD3, ABHD4, ABTB1, ACBD7, ACER2, ACSL4, ADA, ADD2, ADRA2A, AFMID, AGAP2, AGMO, AK4, AK4P3, ALAS2, ALDH1L1, ALDH3A2, ALDH9A1, ALDOB, AMY1A, AMY1B, AMY1C, AMY2A,
AMY2B, ANKRD11, ANKRD16, ANKRD29, ANKRD37, ANO1, ANO6, APAF1, APOD, AQP3, ARHGAP12, ARRDC2, ASL, ASPM, ATCAY, ATG4C, ATG9A, ATXN7L3, B2M, B3GNT2, B3GNT3, BACH2, BAHCC1, BCAS3, BCL11A,
BLOC1S6, BLVRB, BRF1, BROX, BTBD9, BTK, C1QTNF1, C1QTNF12, C2CD4C, CA13, CA6, CABP2, CACYBP, CALR, CAPN5, CASP9, CASS4, CASTOR2, CASTOR3P, CAV2, CBFA2T3, CCDC92, CCNG2, CCNI, CCR9,
CDADC1, CDH8, CDKN1B, CDKN2D, CDKN3, CEP55, CERK, CFLAR, CHAC1, CHMP2A, CHMP4B, CHMP4BP1, CHORDC1, CIPC, CLCN2, CMBL, CMIP, COL22A1, COL8A1, COPZ2, COX6B1, CPEB1, CREBRF, CREG1, CRTAP,
CSRNP2, CUX1, CYB561A3, CYB5R1, CYB5R2, CYTH4, CYTIP, DCP2, DCUN1D2, DDX17, DECR1, DEDD2, DHRS3, DHX58, DIO1, DLGAP4, DMGDH, DNAJB6, DNAJC3, DNMT3B, DNPH1, DPF3, DPT, DRAM1, E2F8,
E4F1, EAF1, ECHDC2, EDARADD, EIF4EBP3, ENPP5, EOMES, EPOR, EPSTI1, ERAP1, ERO1B, ETHE1, FAM241A, FAM78A, FAXDC2, FBLN5, FBXL3, FBXL8, FBXO25, FBXO32, FBXO7, FBXO8, FBXW4, FERMT3, FIGN,
FIS1, FLI1, FLOT1, FTH1, GAB2, GAB4, GABARAP, GABARAPL1, GABARAPL3, GATA1, GBP1, GBP2, GBP3, GCNT4, GGH, GLCCI1, GLRX, GLRX2, GLYCTK, GM2A, GMDS, GMNN, GNG10, GNG2, GOT2,
GPC1, GPC6, GPNMB, GPR157, GPR18, GPR183, GPX1, GRK6, GSDME, GSTZ1, H2AC21, HAS3, HBP1, HEBP2, HECA, HEPACAM2, HHAT, HMGB2, HMGN3, HMOX1, HOXC11, HOXD11, HOXD3, HPD, HSBP1,
HSPB1, HVCN1, ID1, ID3, IGF2R, IGLON5, IKZF1, IL10RB, IL2RG, IMMP2L, ING5, INPP4B, INSIG1, IQSEC2, IRAK3, IRF2, IRF4, IRF7, ISCA1, ISCA2, KAT2B, KATNBL1, KCNK6, KCTD13, KERA,
KIFC3, KLF11, KLHL24, KXD1, LAMTOR1, LCP2, LENG8, LENG9, LMO2, LNX2, LUM, LYG2, LYN, MACO1, MAF1, MAP1LC3A, MAP1LC3B, MAP1LC3B2, MAP3K5, MAP3K8, MDM4, MGST1, MKNK1, MKRN1, MKRN4P,
MLF1, MMP11, MND1, MOSPD1, MPL, MPPED2, MSRA, MST1, MST1L, MXD3, MXD4, MXI1, MYB, MYBL1, MYLIP, N4BP1, NAB1, NCF1, NCF1B, NCF1C, NCF4, NDRG1, NDRG2, NEK2, NF2,
NFATC2, NHSL2, NPAS4, NPC2, NR4A1, NRBF2, NRM, NRROS, NSA2, NSG2, NSRP1, NT5DC2, NUDT17, NXNL2, OLFML2A, OLFML3, OSCP1, OSER1, P2RX7, P2RY10, PAG1, PANK2, PARVB, PCMTD1, PDCD4,
PDCD6, PDE7A, PDGFB, PDIA3, PDK2, PDK4, PDZRN4, PELI1, PELI3, PGLYRP1, PHAF1, PHKA2, PHOSPHO2, PHYHIPL, PI4K2A, PIK3IP1, PIK3R6, PIP5K1B, PLA2G15, PLAC8L1, PLAU, PLCL2, PLEKHB2, PLXDC2, PPOX,
PPP2R3C, PRCP, PRDX2, PRELP, PRKAB1, PRR5, PRR5L, PSMB10, PSMB8, PSME1, PSME2, PSTPIP2, PTCHD4, PTER, PTGIS, PTGS1, PTPRE, QPCT, RAB33B, RAB38, RAB40A, RAB40AL, RAB40B, RAB9A, RAD51AP1,
RAF1, RASGRP3, RASSF5, RBM10, RBM38, RBM41, RC3H2, RDM1, RGS1, RGS14, RGS18, RGS4, RHBDD1, RNF10, RNF103, RNF146, RNF26, ROGDI, RPL10A, RPL13, RPL18, RPL28, RPL36A, RPL37, RPL37A,
RPL37AP8, RPL39, RPL6, RPS9, RRM2, RSF1, RTN4RL2, RUFY2, RUMY1, RUMY2, RUMY3, RUMY4, RXRB, SASH3, SC5D, SCUBE1, SCX, SDF2L1, SEC61B, SELENOP, SEMA3D, SEMA7A, SERPINF1, SFRP1, SGK2,
SGSH, SGSM2, SHISAL1, SIK1, SKA1, SKI, SLBP, SLC10A2, SLC14A2, SLC16A1, SLC16A13, SLC18B1, SLC25A39, SLC25A43, SLC25A47, SLC29A1, SLC29A2, SLC2A12, SLC2A14, SLC2A3, SLC35C1, SLC38A2, SLC40A1, SLC43A3, SLC46A3,
SLC5A8, SLC6A4, SLC9A1, SMUG1, SNX10, SNX15, SPNS3, SPON2, SSUH2, STAT1, STMN1, STX2, STXBP3, SULF2, SULT1C3, SULT1C4, TAGAP, TAPBPL, TBCEL, TCN2, TCP11L2, TENT5C, TESK2, TFEC, THSD1,
TIPE2, TJP2, TLCD3B, TLE5, TMEFF2, TMEM14B, TMEM14C, TMEM14DP, TMEM14EP, TMEM184A, TMEM256, TMEM35A, TMEM86A, TMOD4, TMPPE, TNFAIP2, TNFAIP3, TNFSF10, TNMD, TNRC6C, TOX2, TP53INP1, TPMT, TPRA1, TPST2,
TRAF3, TRIM2, TSPO, TTC36, TTPA, TUSC2, UBALD2, UCP2, UNC13A, UNCX, VHL, VIPR1, VPS37B, WAS, WDR45, YPEL4, YPEL5, ZAR1, ZBTB20, ZBTB41, ZBTB44, ZFAND2B, ZFAND5, ZUP1
